Relations of Homo sapiens AHCTF1 in curated interaction databases, through Pathway Commons

AHCTF1 interacts with ACTC1 (BioGRID) [PMID 30890647]; ADARB1 (BioGRID) [PMID 32433965]; AFG3L2 (BioGRID) [PMID 33961781]; AIFM1 (BioGRID) [PMID 33961781]; APEX1 (BioGRID) [PMID 34079125]; ATG9A (BioGRID) [PMID 34369648]; AXL (IntAct/BioGRID) [PMID 35384245]; BRD4 (BioGRID) [PMID 31239290]; CBX1 (BioGRID) [PMID 36129980]; CBX3 (BioGRID) [PMID 34079125]; CD70 (BioGRID) [PMID 33961781]; CDC34 (BioGRID) [PMID 29564676]; CFTR (IntAct) [PMID 36012204]; CHMP4B (BioGRID) [PMID 31586073]; CHMP4C (BioGRID) [PMID 31586073]; CIT (BioGRID) [PMID 31586073]; CLEC2D (BioGRID) [PMID 33961781]; CTNNB1 (IntAct) [PMID 20195357]; CUL3 (BioGRID) [PMID 35563538]; DCPS (BioGRID) [PMID 29478914]; DERL1 (BioGRID) [PMID 34079125]; DNAJC1 (BioGRID) [PMID 33957083]; DOT1L (BioGRID) [PMID 35850772]; DTX2 (BioGRID) [PMID 35198878]; E2F3 (IntAct) [PMID 22157815].
AHCTF1 interacts with EED (BioGRID) [PMID 24457600]; EMD (BioGRID) [PMID 34079125]; ESR1 (IntAct/BioGRID) [PMID 31527615]; ESR2 (BioGRID) [PMID 29509190]; EZH2 (BioGRID) [PMID 27634302]; FAF2 (BioGRID) [PMID 26186194]; FGFBP1 (BioGRID) [PMID 33961781]; FLT3 (IntAct/BioGRID) [PMID 35384245]; FMOD (BioGRID) [PMID 33961781]; FURIN (BioGRID) [PMID 33961781]; GATA4 (BioGRID) [PMID 35182466]; GPR182 (BioGRID) [PMID 33961781]; H2BC10 (BioGRID) [PMID 34079125]; H2BC21 (BioGRID) [PMID 35271311]; H2BC4 (BioGRID) [PMID 34079125]; H2BC6 (BioGRID) [PMID 34079125]; H2BC7 (BioGRID) [PMID 34079125]; H2BC8 (BioGRID) [PMID 34079125]; H3-3A (BioGRID) [PMID 36089195]; H3-3B (BioGRID) [PMID 36089195]; H3C1 (BioGRID) [PMID 34079125, 36089195]; H3C10 (BioGRID) [PMID 34079125, 36089195]; H3C11 (BioGRID) [PMID 34079125, 36089195]; H3C12 (BioGRID) [PMID 34079125, 36089195]; H3C2 (BioGRID) [PMID 34079125, 36089195].
AHCTF1 interacts with H3C3 (BioGRID) [PMID 34079125, 36089195]; H3C4 (BioGRID) [PMID 34079125, 36089195]; H3C6 (BioGRID) [PMID 34079125, 36089195]; H3C7 (BioGRID) [PMID 34079125, 36089195]; H3C8 (BioGRID) [PMID 34079125, 36089195]; H4C1 (BioGRID) [PMID 30804502]; H4C11 (BioGRID) [PMID 30804502]; H4C12 (BioGRID) [PMID 30804502]; H4C13 (BioGRID) [PMID 30804502]; H4C14 (BioGRID) [PMID 30804502]; H4C15 (BioGRID) [PMID 30804502]; H4C16 (BioGRID) [PMID 30804502]; H4C2 (BioGRID) [PMID 30804502]; H4C3 (BioGRID) [PMID 30804502]; H4C4 (BioGRID) [PMID 30804502]; H4C5 (BioGRID) [PMID 30804502]; H4C6 (BioGRID) [PMID 30804502]; H4C8 (BioGRID) [PMID 30804502]; H4C9 (BioGRID) [PMID 30804502]; HLA-B (BioGRID) [PMID 33961781]; HLA-C (BioGRID) [PMID 33961781]; HLA-DQA1 (BioGRID) [PMID 33961781]; HLA-DRB1 (BioGRID) [PMID 33961781]; HMGA1 (BioGRID) [PMID 35271311]; HMGN3 (IntAct/BioGRID) [PMID 30021884].
AHCTF1 interacts with IFI16 (BioGRID) [PMID 25693804]; IL13RA2 (IntAct/BioGRID) [PMID 28514442, 33961781]; ISLR (BioGRID) [PMID 26186194, 33961781]; ITGAD (BioGRID) [PMID 33961781]; KIF14 (BioGRID) [PMID 31586073]; KIF20A (BioGRID) [PMID 31586073]; KIR2DS2 (BioGRID) [PMID 26186194]; KLRD1 (BioGRID) [PMID 33961781]; KRT18 (IntAct/BioGRID) [PMID 30021884]; KRT8 (IntAct/BioGRID) [PMID 30021884]; LAMP3 (BioGRID) [PMID 33961781]; LMBR1L (BioGRID) [PMID 31073040]; LMNA (IntAct/BioGRID) [PMID 22412018, 24927568, 29568061, 32344865, 34079125]; LMNB1 (BioGRID) [PMID 34079125]; LRRC25 (BioGRID) [PMID 33961781]; MAMDC4 (BioGRID) [PMID 33961781]; MECOM (BioGRID) [PMID 30462309]; MED19 (IntAct) [PMID 15175163]; MEN1 (BioGRID) [PMID 35850772]; MGARP (BioGRID) [PMID 33961781]; MOV10 (BioGRID) [PMID 22658674]; MYC (BioGRID) [PMID 29467282, 35013218]; NAA40 (BioGRID) [PMID 33916271]; NEK4 (IntAct/BioGRID) [PMID 25798074]; NPM1 (IntAct/BioGRID) [PMID 26496610].
AHCTF1 interacts with NR2C2 (BioGRID) [PMID 30463901]; NUMA1 (BioGRID) [PMID 35271311]; NUP107 (IntAct/BioGRID) [PMID 24315095, 24509916, 24927568]; NUP133 (IntAct/BioGRID) [PMID 17098863, 24315095, 24509916, 24927568, 26344197]; NUP155 (IntAct/BioGRID) [PMID 24315095, 34079125]; NUP160 (IntAct/BioGRID) [PMID 17098863, 22955883, 24315095, 24509916, 24927568]; NUP188 (IntAct) [PMID 24315095]; NUP205 (IntAct) [PMID 24315095]; NUP35 (IntAct/BioGRID) [PMID 24315095, 24927568, 32344865]; NUP37 (IntAct/BioGRID) [PMID 17098863, 24315095, 24981860]; NUP43 (IntAct/BioGRID) [PMID 24315095, 32344865, 37689310]; NUP50 (BioGRID) [PMID 34079125]; NUP62 (IntAct) [PMID 24315095]; NUP85 (IntAct) [PMID 24315095]; NUP88 (IntAct) [PMID 24315095]; NUP93 (IntAct) [PMID 24315095]; NXF1 (BioGRID) [PMID 22658674]; OPALIN (BioGRID) [PMID 33961781]; PCDHB3 (BioGRID) [PMID 33961781]; PDGFRA (BioGRID) [PMID 33961781]; PLEC (IntAct/BioGRID) [PMID 30021884]; PMEL (BioGRID) [PMID 33961781]; POM121 (IntAct) [PMID 24315095]; PPP1CA (BioGRID) [PMID 29764992]; PPP1CC (BioGRID) [PMID 30344098].
AHCTF1 interacts with PTPN1 (BioGRID) [PMID 32877691]; RAF1 (BioGRID) [PMID 36244648]; RAMP3 (BioGRID) [PMID 33961781]; RANBP2 (IntAct) [PMID 24315095]; RARA (BioGRID) [PMID 26496610]; RHOF (BioGRID) [PMID 31871319]; RNF4 (BioGRID) [PMID 29180619]; RNF43 (BioGRID) [PMID 34702444]; S100B (BioGRID) [PMID 33961781]; SEC13 (IntAct) [PMID 24315095]; SEH1L (IntAct) [PMID 24315095]; SGCA (BioGRID) [PMID 33961781]; SHMT2 (BioGRID) [PMID 22658674]; SIRT7 (BioGRID) [PMID 22586326]; SLAMF1 (BioGRID) [PMID 26186194, 33961781]; SLC25A46 (BioGRID) [PMID 32877691]; SNCA (BioGRID) [PMID 36634849]; SNIP1 (BioGRID) [PMID 30404004]; SNRNP40 (BioGRID) [PMID 37689310]; STK16 (BioGRID) [PMID 33961781]; SUZ12 (BioGRID) [PMID 27634302]; TACSTD2 (BioGRID) [PMID 33961781]; TEK (IntAct/BioGRID) [PMID 35384245]; TERF2IP (BioGRID) [PMID 34079125]; TIPARP (BioGRID) [PMID 35439318].
AHCTF1 interacts with TNFSF14 (BioGRID) [PMID 33961781]; TNFSF8 (BioGRID) [PMID 33961781]; TP53 (BioGRID) [PMID 32807901]; TRIM66 (BioGRID) [PMID 31753913]; TRIM67 (BioGRID) [PMID 36215168]; TUBG1 (BioGRID) [PMID 24509916]; TUBGCP3 (BioGRID) [PMID 24509916]; TUBGCP6 (BioGRID) [PMID 24509916]; VAPA (IntAct/BioGRID) [PMID 28514442, 33961781]; VAPB (BioGRID) [PMID 26186194, 33961781]; VIM (IntAct/BioGRID) [PMID 30021884]; VIRMA (BioGRID) [PMID 29507755]; VSIG4 (BioGRID) [PMID 33961781]; WDR5 (BioGRID) [PMID 33022573]; XRCC6 (BioGRID) [PMID 30585729]; ZRANB1 (BioGRID) [PMID 35944360].
AHCTF1 is in a complex with AAAS (IntAct) [PMID 12791264, 14681455, 23090414, 24315095, 26416747, 27016207 and 3 more]; GLE1 (IntAct) [PMID 12791264, 14681455, 23090414, 24315095, 26416747, 27016207 and 3 more]; NDC1 (IntAct) [PMID 12791264, 14681455, 23090414, 24315095, 26416747, 27016207 and 3 more]; NUP107 (IntAct) [PMID 12791264, 14681455, 23090414, 24315095, 26416747, 27016207 and 3 more]; NUP133 (IntAct) [PMID 12791264, 14681455, 23090414, 24315095, 26416747, 27016207 and 3 more]; NUP153 (IntAct) [PMID 12791264, 14681455, 23090414, 24315095, 26416747, 27016207 and 3 more]; NUP155 (IntAct) [PMID 12791264, 14681455, 23090414, 24315095, 26416747, 27016207 and 3 more]; NUP160 (IntAct) [PMID 12791264, 14681455, 23090414, 24315095, 26416747, 27016207 and 3 more]; NUP188 (IntAct) [PMID 12791264, 14681455, 23090414, 24315095, 26416747, 27016207 and 3 more]; NUP205 (IntAct) [PMID 12791264, 14681455, 23090414, 24315095, 26416747, 27016207 and 3 more]; NUP210 (IntAct) [PMID 12791264, 14681455, 23090414, 24315095, 26416747, 27016207 and 3 more]; NUP214 (IntAct) [PMID 12791264, 14681455, 23090414, 24315095, 26416747, 27016207 and 3 more]; NUP35 (IntAct) [PMID 12791264, 14681455, 23090414, 24315095, 26416747, 27016207 and 3 more]; NUP37 (IntAct) [PMID 12791264, 14681455, 23090414, 24315095, 26416747, 27016207 and 3 more]; NUP42 (IntAct) [PMID 12791264, 14681455, 23090414, 24315095, 26416747, 27016207 and 3 more]; NUP43 (IntAct) [PMID 12791264, 14681455, 23090414, 24315095, 26416747, 27016207 and 3 more]; NUP50 (IntAct) [PMID 12791264, 14681455, 23090414, 24315095, 26416747, 27016207 and 3 more]; NUP54 (IntAct) [PMID 12791264, 14681455, 23090414, 24315095, 26416747, 27016207 and 3 more]; NUP58 (IntAct) [PMID 12791264, 14681455, 23090414, 24315095, 26416747, 27016207 and 3 more]; NUP62 (IntAct) [PMID 12791264, 14681455, 23090414, 24315095, 26416747, 27016207 and 3 more]; NUP85 (IntAct) [PMID 12791264, 14681455, 23090414, 24315095, 26416747, 27016207 and 3 more]; NUP88 (IntAct) [PMID 12791264, 14681455, 23090414, 24315095, 26416747, 27016207 and 3 more]; NUP93 (IntAct) [PMID 12791264, 14681455, 23090414, 24315095, 26416747, 27016207 and 3 more]; POM121 (IntAct) [PMID 12791264, 14681455, 23090414, 24315095, 26416747, 27016207 and 3 more]; RAE1 (IntAct) [PMID 12791264, 14681455, 23090414, 24315095, 26416747, 27016207 and 3 more].
AHCTF1 is in a complex with RANBP2 (IntAct) [PMID 12791264, 14681455, 23090414, 24315095, 26416747, 27016207 and 3 more]; SEC13 (IntAct) [PMID 12791264, 14681455, 23090414, 24315095, 26416747, 27016207 and 3 more]; SEH1L (IntAct) [PMID 12791264, 14681455, 23090414, 24315095, 26416747, 27016207 and 3 more]; TPR (IntAct) [PMID 12791264, 14681455, 23090414, 24315095, 26416747, 27016207 and 3 more].